Phenotype: abnormal post-Golgi vesicle-mediated transport
Species: Schizosaccharomyces pombe
Database: PomBase single-locus phenotype annotations
Description: A cellular process phenotype observed in the vegetative growth phase of the life cycle in which the movement of substances via vesicles from the Golgi to other parts of the cell is abnormal..
Identifier: FYPO:0007056
Synonyms: abnormal exit from TGN; abnormal post-Golgi transport; abnormal post-Golgi vesicle-mediated transport during vegetative growth
Parent terms: is a abnormal vesicle-mediated transport during vegetative growth

Genes whose perturbation gives this phenotype (2):
- gga22 (adaptin): gga22delta (deletion, microscopy) PMID:31341193
- ent3 (ENTH/VHS domain-containing protein Ent3): ent3delta (deletion, microscopy) PMID:31341193
